Organism: Homo sapiens
Source: Enrichr library DisGeNET
Set type: genes associated with a disease
Resource: https://www.disgenet.org

Genes (86):
PLAG1 PDGFRA STAT5A AMACR MT-TK CAV1 CD38 CDK4 NFIB LEPR HMGB1P5 KRAS SDC1 SPRYD7 NR4A2 VPS36 FLCN SPRED1 MT-TL1 S100B KIT VANGL2 PLPP3 CD6 MT-TP
MFN2 TP53 GDNF BAP1 APC HMGA2 HMGB1 MAZ FRS2 PTEN DCN MRTFB MT-TQ KNTC1 UCP1 RCBTB2 RB1 CD34 SDHC STAT5B LEP MT-ND5 AKT1 CDKN2A MT-TF
SPIN1 PIK3CA MSRB3 MIR28 MT-TH SETBP1 PYGM S100A1 ZYX KLLN DYRK2 ITM2B SDHB MEN1 LPP FGFR1 PDLIM5 VIPR1 MDM2 LMNA SDHD ZFTA MT-TS1 CPM AP2S1
FUZ ABCB1 POU4F1 TBC1D9 MT-TS2 ACKR3 PPARG HMGA1 PTH SEC23B IRF1

Gene set: Lipoma
